Organism: Homo sapiens
Source: Enrichr library Cancer Cell Line Encyclopedia
Set type: genes highly expressed in a cancer cell line relative to other lines
Resource: https://portals.broadinstitute.org/ccle/home

Genes (97):
- A2M (alpha-2-macroglobulin)
- ABCA8 (ATP binding cassette subfamily A member 8)
- ACTG2 (actin gamma 2, smooth muscle)
- ADAMTS9 (ADAM metallopeptidase with thrombospondin type 1 motif 9)
- ADGRA2 (adhesion G protein-coupled receptor A2)
- ANKRD45 (ankyrin repeat domain 45)
- BDKRB1 (bradykinin receptor B1)
- C5orf46 (chromosome 5 open reading frame 46)
- C7 (complement C7)
- CATSPERT (catsper channel auxiliary subunit tau)
- CCDC181 (coiled-coil domain containing 181)
- CD248 (CD248 molecule)
- CDH10 (cadherin 10)
- CETP (cholesteryl ester transfer protein)
- CFAP251 (cilia and flagella associated protein 251)
- CHSY3 (chondroitin sulfate synthase 3)
- COL11A1 (collagen type XI alpha 1 chain)
- COLEC11 (collectin subfamily member 11)
- CRYGD (crystallin gamma D)
- CXCL12 (C-X-C motif chemokine ligand 12)
- DKK2 (dickkopf Wnt signaling pathway inhibitor 2)
- DNM3OS (DNM3 opposite strand/antisense RNA)
- EDIL3 (EGF like and discoidin domains 3)
- EMILIN1 (elastin microfibril interfacer 1)
- EPHA3 (EPH receptor A3)
- FAM13C (family with sequence similarity 13 member C)
- FAM162B (family with sequence similarity 162 member B)
- FAP (fibroblast activation protein alpha)
- FBXL21P (F-box and leucine rich repeat protein 21, pseudogene)
- FOXR2 (forkhead box R2)
- FRG2C (FSHD region gene 2 family member C)
- FRZB (frizzled related protein)
- GLI2 (GLI family zinc finger 2)
- GPAM (glycerol-3-phosphate acyltransferase, mitochondrial)
- GREM2 (gremlin 2, DAN family BMP antagonist)
- GUCY1A1 (guanylate cyclase 1 soluble subunit alpha 1)
- HAND2 (heart and neural crest derivatives expressed 2)
- HAND2-AS1 (HAND2 antisense RNA 1)
- HAPLN1 (hyaluronan and proteoglycan link protein 1)
- HAS1 (hyaluronan synthase 1)
- HEATR1 (HEAT repeat containing 1)
- HGF (hepatocyte growth factor)
- HSPB6 (heat shock protein family B (small) member 6)
- KALRN (kalirin RhoGEF kinase)
- KCNE1 (potassium voltage-gated channel subfamily E regulatory subunit 1)
- LDHAL6A (lactate dehydrogenase A like 6A)
- LGI1 (leucine rich glioma inactivated 1)
- LINC00189 (long independently transcribed non-coding RNA 189)
- LOC100505576
- LOC100507162
- LOC441601
- LOC645722
- LRRC17 (leucine rich repeat containing 17)
- LRRC4C (leucine rich repeat containing 4C)
- LRRN3 (leucine rich repeat neuronal 3)
- LSAMP (limbic system associated membrane protein)
- LYPD6 (LY6/PLAUR domain containing 6)
- MAB21L2 (mab-21 like 2)
- MAGEA10 (MAGE family member A10)
- MYOCD (myocardin)
- NAALAD2 (N-acetylated alpha-linked acidic dipeptidase 2)
- NCAM2 (neural cell adhesion molecule 2)
- NLGN4Y (neuroligin 4 Y-linked)
- NPFFR2 (neuropeptide FF receptor 2)
- ODAM (odontogenic, ameloblast associated)
- OLFML3 (olfactomedin like 3)
- PAPPA (pappalysin 1)
- PCDH10 (protocadherin 10)
- PDE7B (phosphodiesterase 7B)
- PHOX2A (paired like homeobox 2A)
- PKD1L1-AS1 (PKD1L1 antisense RNA 1)
- PLN (phospholamban)
- PODNL1 (podocan like 1)
- POPDC2 (popeye domain cAMP effector 2)
- POSTN (periostin)
- PTGIR (prostaglandin I2 receptor)
- PWWP3B (PWWP domain containing 3B)
- RGS13 (regulator of G protein signaling 13)
- RGS5 (regulator of G protein signaling 5)
- RPE65 (retinoid isomerohydrolase RPE65)
- RSPO3 (R-spondin 3)
- RUNX1T1 (RUNX1 partner transcriptional co-repressor 1)
- SLC17A2 (solute carrier family 17 member 2)
- ST6GAL2 (ST6 beta-galactoside alpha-2,6-sialyltransferase 2)
- ST6GALNAC3 (ST6 N-acetylgalactosaminide alpha-2,6-sialyltransferase 3)
- ST6GALNAC5 (ST6 N-acetylgalactosaminide alpha-2,6-sialyltransferase 5)
- SYT4 (synaptotagmin 4)
- TBX2 (T-box transcription factor 2)
- TCEAL7 (transcription elongation factor A like 7)
- THBS3 (thrombospondin 3)
- TMEM119 (transmembrane protein 119)
- TOR1AIP2 (torsin 1A interacting protein 2)
- TRIL (TLR4 interactor with leucine rich repeats)
- UBE2QL1 (ubiquitin conjugating enzyme E2 QL1)
- UNC5C (unc-5 netrin receptor C)
- VIP (vasoactive intestinal peptide)
- WDR86 (WD repeat domain 86)

Gene set: KPNSI9S AUTONOMIC GANGLIA
